# positive regulation of mast cell activation

Organism: Macaca mulatta
Source: Gene Ontology annotations
Aspect: biological process
Evidence codes: IBA biological aspect of ancestor; IEA electronic annotation

Any process that activates or increases the frequency, rate, or extent of mast cell activation.

Genes annotated directly (3):
- A0A5F8A5R9: involved in, IBA
- NECTIN2 (nectin cell adhesion molecule 2): involved in, IEA
- CD226 (CD226 molecule): involved in, IEA

Further genes annotated to more specific terms (2):
- NR4A3 (nuclear receptor subfamily 4 group A member 3)
- SPHK2 (sphingosine kinase 2)

Identifier: GO:0033005
Parent terms: is a positive regulation of leukocyte activation; is a regulation of mast cell activation
Regulates: positively regulates mast cell activation
Child terms with annotated genes: positive regulation of mast cell activation involved in immune response (1); positive regulation of mast cell activation by Fc-epsilon receptor signaling pathway (1)
